proteolysis
Drosophila melanogaster, Gene Ontology annotations

The hydrolysis of proteins into smaller polypeptides and/or amino acids by cleavage of their peptide bonds.

Identifier: GO:0006508
Synonyms: peptidolysis
Parent terms: is a protein metabolic process
Child terms with annotated genes: protein processing (98); membrane protein proteolysis (12)
Aspect: biological process
Evidence codes: IBA biological aspect of ancestor; IDA direct assay; IEA electronic annotation; IKR key residues; IMP mutant phenotype; ISM sequence model; ISS sequence or structural similarity; NAS non-traceable author statement; TAS traceable author statement

Genes annotated directly (190):
- CG11670: involved in, IEA; ISM PMID:12568721
- CG18180: involved in, IEA; ISM PMID:12568721
- SPE: involved in, IDA PMID:16399077; IEA; ISM PMID:12568721; ISM PMID:19546158
- Ser6: involved in, IEA; ISM PMID:12568721
- CG31954: involved in, IEA; ISM PMID:12568721
- Jon66Ci: involved in, IEA; ISM PMID:12568721
- CG8299: involved in, IEA; ISM PMID:12568721
- CG9581: involved in, ISS; IBA
- amon: involved in, IDA PMID:10749852; IEA
- Sb: involved in, IEA; ISM PMID:12568721
- Jon99Fii (Jonah 99Fii): involved in, IEA; ISM PMID:12568721
- CG10587: involved in, IEA; ISM PMID:12568721
- CG16998: involved in, IEA; ISM PMID:12568721
- CG8870: involved in, IEA; ISM PMID:12568721
- CG13744: involved in, IEA; ISM PMID:12568721
- Tasp1: involved in, IDA PMID:25720119
- CG32374: involved in, IEA; ISM PMID:12568721
- CG9372 (uncharacterized protein): involved in, IEA; ISM PMID:12568721
- DppIII: involved in, IDA PMID:12846841; IEA
- CG3795 (uncharacterized protein): involved in, IEA; ISM PMID:12568721
- CG7142: involved in, IEA; IBA; ISM PMID:12568721
- Ide: involved in, IDA PMID:2126597; IDA PMID:2659071; IEA; IBA
- Jon99Ci: involved in, IEA; ISM PMID:12568721
- CG11313: involved in, IEA; IBA; ISM PMID:12568721
- Nep4: involved in, IDA PMID:19880729; IEA; ISM PMID:24395329
- CG10405: involved in, IEA; ISM PMID:12568721
- Dpp10: involved in, IDA PMID:27198182; IMP PMID:27198182; IEA; IBA
- ome: involved in, IDA PMID:17119608; IEA; IBA
- CG30371: involved in, IEA; ISM PMID:12568721
- Phae1: involved in, IEA; ISM PMID:12568721
- Hayan: involved in, IEA; ISM PMID:12568721
- CG4053: involved in, IEA; ISM PMID:12568721
- Nep5: involved in, IEA; ISM PMID:24395329
- CtsB: involved in, IDA PMID:22150223; IDA PMID:23349821; IDA PMID:25173815; IEA
- CG16749: involved in, IEA; ISM PMID:12568721
- CG33461: involved in, IEA; ISM PMID:12568721
- TppII: involved in, IDA PMID:9668104; IEA
- CG9294: involved in, IEA; IBA; ISM PMID:12568721
- Jon99Cii: involved in, IEA; IBA; ISM PMID:12568721
- Nep3: involved in, IEA; ISM PMID:24395329
- snk: involved in, IEA; ISM PMID:12568721
- Jon74E: involved in, IEA; ISM PMID:12568721
- CG8170: involved in, IEA; ISM PMID:12568721
- Drice: involved in, IDA PMID:23940367; IEA
- CG3700: involved in, IEA; ISM PMID:12568721
- CG7542: involved in, IEA; ISM PMID:12568721
- CG3107: involved in, IEA; ISS
- CG4914: involved in, IEA; IBA; ISM PMID:12568721
- gd: involved in, IDA PMID:22578419; IEA
- modSP: involved in, IEA; ISM PMID:12568721
- CG11836: involved in, IEA; IBA; ISM PMID:12568721
- CG10663: involved in, IEA; IBA; ISM PMID:12568721
- Jon99Ciii: involved in, IEA; IBA; ISM PMID:12568721
- CG32271: involved in, IEA; ISM PMID:12568721
- CG4927: involved in, IEA; ISM PMID:12568721
- CG14780: involved in, IEA; ISM PMID:12568721
- CG6048: involved in, IEA; ISM PMID:12568721
- CG6865: involved in, IEA; IBA; ISM PMID:12568721
- CG8172: involved in, IEA; ISM PMID:12568721
- CtsL1: involved in, IDA PMID:22150223; IDA PMID:25173815; IMP PMID:25173815; IEA
- Roc1a: involved in, IMP PMID:12062088
- CG43336: involved in, IEA; ISM
- CG30414: involved in, IEA; IBA; ISM PMID:12568721
- CG11843 (uncharacterized protein): involved in, IEA; ISM PMID:12568721
- etaTry: involved in, IEA; ISM PMID:12568721
- CG12133: involved in, IEA; ISM PMID:12568721
- Sems: involved in, IEA; ISM PMID:12568721
- Ufd1 (Ubiquitin fusion-degradation 1-like): involved in, IMP PMID:15899868
- CG43335: involved in, IEA; ISM
- CG32277: involved in, IEA; ISM PMID:12568721
- CG30031: involved in, IEA; ISM PMID:19546158
- CG5909: involved in, IEA; ISM PMID:12568721
- ea (easter): involved in, IDA PMID:12421704; IDA PMID:16399077; IDA PMID:22578419; IEA; 2 more
- CG4613: involved in, IEA; IBA; ISM PMID:12568721
- CG6592 (uncharacterized protein): involved in, IEA; ISM PMID:12568721
- CG11912: involved in, IEA; IBA; ISM PMID:12568721
- CG6462 (uncharacterized protein): involved in, IEA; ISM PMID:12568721
- CG17475: involved in, IEA; ISM PMID:12568721
- CG34409: involved in, IEA; ISM PMID:12568721
- Ance (Angiotensin converting enzyme): involved in, IDA PMID:12431739; IDA PMID:12431741; IDA PMID:16403023; IDA PMID:17921161; 6 more
- alphaTry: involved in, IEA; ISM PMID:12568721
- CG6041: involved in, IEA; ISM PMID:12568721
- spirit: involved in, IEA; ISM PMID:12568721
- CG1773: involved in, IEA; ISM PMID:12568721
- CG12951: involved in, IEA; ISM PMID:12568721
- Jon65Aiii: involved in, IEA; ISM PMID:12568721
- CG11668 (uncharacterized protein): involved in, IEA; ISM PMID:12568721
- thetaTry: involved in, IEA; ISM PMID:12568721
- CG9733: involved in, IEA; IBA; ISM PMID:12568721
- Jon66Cii: involved in, IEA; ISM PMID:12568721
- Ulp1: involved in, IDA PMID:24077307; IEA
- teq: involved in, IEA; ISM PMID:12568721
- CG12256: involved in, IEA; IBA; ISM PMID:12568721
- grass (Gram-positive Specific Serine protease): involved in, IEA; ISM PMID:12568721
- Psn: involved in, IDA PMID:15611340
- Jon65Aiv: involved in, IEA; ISM PMID:12568721
- Pomp: involved in, IMP PMID:15899868
- CG3650 (uncharacterized protein): involved in, IEA; ISM PMID:12568721
- Dip-B: involved in, IDA PMID:6810870; IEA; IBA
- CG3355: involved in, IEA; IBA; ISM PMID:12568721
- CtsK2: involved in, IEA; ISS PMID:15345744
- CalpA: involved in, IDA PMID:10446155; IEA; IBA
- Corin: involved in, IEA; ISM PMID:12568721
- CG17404: involved in, IEA; IBA; ISM PMID:12568721
- CG18754: involved in, IEA; ISM PMID:12568721
- Try29F: involved in, IEA; ISM PMID:12568721
- Ser12: involved in, IEA; ISM PMID:12568721; ISM PMID:19546158
- CG17239: involved in, IEA; ISM PMID:12568721; ISM PMID:19546158
- ndl: involved in, IEA; ISM PMID:12568721
- Np: involved in, IEA; ISM PMID:12568721
- ApepP: involved in, IDA PMID:11872174
- Nep2: involved in, IDA PMID:15554877; IEA; ISM PMID:24395329
- Afg3l2: involved in, IEA; ISS
- CG5246: involved in, IEA; ISM PMID:12568721
- Jon65Aii: involved in, IEA; ISM PMID:12568721
- CG9649: involved in, IEA; ISM PMID:12568721
- Sp7: involved in, IEA; IBA; ISM PMID:12568721; ISM PMID:19546158
- Jon44E: involved in, IEA; ISM PMID:12568721
- CG11529: involved in, IEA; ISM PMID:12568721
- CG11842: involved in, IEA; ISM PMID:12568721
- CG17571: involved in, IEA; ISM PMID:12568721
- iotaTry: involved in, IEA; ISM PMID:12568721
- CG11037 (uncharacterized protein): involved in, IEA; ISM PMID:12568721
- CG30025: involved in, IEA; ISM PMID:19546158
- Cndp2: involved in, IBA
- CG3916: involved in, IEA; IBA; ISM PMID:12568721
- CG11911: involved in, IEA; ISM PMID:12568721
- zetaTry: involved in, IEA; ISM PMID:12568721
- CG9737: involved in, IEA; ISM PMID:12568721
- Dip-C: involved in, IDA PMID:6810870; IBA
- Jon25Bi: involved in, IEA; ISM PMID:12568721
- CG18735: involved in, IEA; IBA; ISM PMID:12568721
- CG9631: involved in, IEA; ISM PMID:12568721
- Ser7: involved in, IEA; ISM PMID:12568721
- CG18179: involved in, IEA; ISM PMID:12568721
- Send1: involved in, IEA; ISM PMID:12568721; ISM PMID:19546158
- Jon25Bii (Jonah 25Bii): involved in, IEA; ISM PMID:12568721
- CG1304: involved in, IEA; ISM PMID:12568721
- psh: involved in, IMP PMID:12098703; IEA; ISM PMID:12568721
- CG8952: involved in, IEA; ISM PMID:12568721
- epsilonTry: involved in, IEA; ISM PMID:12568721
- CalpB: involved in, IDA PMID:10446155; IDA PMID:14614768; IEA; IBA
- yip7: involved in, IEA; ISM PMID:12568721
- Damm: involved in, IDA PMID:11337486; IEA
- CG16710: involved in, IEA; ISM PMID:12568721
- MP1: involved in, IEA; ISM PMID:12568721
- CG9676 (uncharacterized protein): involved in, IEA; ISM PMID:12568721
- CG31265: involved in, IEA; ISM PMID:12568721
- tpr: involved in, IEA; IBA; ISM PMID:12568721
- Jon65Ai: involved in, IEA; ISM PMID:12568721
- CG10232: involved in, IEA; ISM PMID:12568721
- CG32523: involved in, IEA; ISM PMID:12568721
- CG10472: involved in, IEA; ISM PMID:12568721
- TER94: involved in, IMP PMID:15899868
- Nep1: involved in, IEA; ISS; ISM PMID:24395329
- Semp1: involved in, IMP PMID:17116868; IEA; ISS PMID:15345744
- Ufsp2: involved in, ISS; IBA
- CG11841: involved in, IEA; ISM PMID:12568721
- CG11192: involved in, IEA; ISM PMID:12568721
- CG10477: involved in, IEA; ISM PMID:12568721
- sol: involved in, IEA; ISS; IBA
- tld: involved in, IDA PMID:12925593; IDA PMID:9363950; IEA
- CG7829 (uncharacterized protein): involved in, IEA; ISM PMID:12568721
- CG10041: involved in, IEA; ISM PMID:12568721
- CG14760: involved in, IEA; ISM PMID:12568721
- CG10469: involved in, IEA; ISM PMID:12568721
- CG8329: involved in, IEA; ISM PMID:12568721
- sona (sol narae): involved in, IDA PMID:31332194; IEA
- CG1299: involved in, IEA; ISM PMID:12568721
- CG13430: involved in, IEA; ISM PMID:12568721
- CG4815: involved in, IEA; ISM PMID:12568721
- Acer: involved in, TAS PMID:10961941; IDA PMID:12431741; IDA PMID:16403023; IDA PMID:9839949; 1 more
- CG5255: involved in, IEA; ISM PMID:12568721
- Phae2: involved in, IEA; ISM PMID:12568721
- CG17234: involved in, IEA; ISM PMID:12568721; ISM PMID:19546158
- CG33462: involved in, IEA; ISM PMID:12568721
- CG10764: involved in, IEA; ISM PMID:12568721
- Ser8: involved in, IEA; ISM PMID:12568721
- betaTry: involved in, IEA; ISM PMID:12568721
- CG3589: involved in, IEA; ISS PMID:22758915
- CG7432: involved in, IEA; ISM PMID:12568721
- Jon25Biii: involved in, IEA; ISM PMID:12568721
- CG14892: involved in, IEA; IBA; ISM PMID:12568721
- l(2)k05911: involved in, IEA; IBA; ISM PMID:12568721
- CG32269 (uncharacterized protein): involved in, IEA; ISM PMID:12568721
- flz: involved in, IEA; ISM PMID:12568721
- CG14642: involved in, IEA; ISM PMID:12568721; ISM PMID:19546158
- CG31219: involved in, IEA; ISM PMID:12568721
- slmb: involved in, IMP PMID:12062088
- lambdaTry (lambdaTry): involved in, IEA; ISM PMID:12568721

Genes annotated directly: involved in, IEA (203):
Nepl20, CG31269, Nepl11, CG30098, CG30323, Tace, S-Lap2, sphinx2, CG30002, Nepl10, CG30375, CG2200, deltaTry, Mmp2, gammaTry, CG34437, CG18420, Decay, S2P, CG11664, CG34129, CG10602, CG10098, CG17477, CG6337,
CG4678, Fur1, CG30091, CG1632, CG30187, CG31326, sphe, Strica, CG2111, Dronc, CG2493, CG30286, Ance-3, CG31200, CG7631, Den1, Nepl6, CtsL2, Nna1, CG8728, CG31780, CtsL4, CG13630, Nepl17, Nepl9,
Nepl7, CG15873, CG8774, CG31821, Jon99Fi, CG2528, CG9240, CG32473, CG42264, CG15254, CG32147, CG11626, UQCR-C1, velo, CG14088, Nepl19, Invadolysin, CG34171, CG43110, aqrs, CG1503, Rpn12R, Spg7, CG33159, CG3734,
svr, CG6763, Mmp1, CG7791, CG9997, CG3088, CG13527, CG43125, PIG-K, Nepl13, CG34130, CG6067, CG9377, CG18477, CG9672, ste24b, CG4650, CG32110, CG31205, Nepl18, CtsK1, CG32834, Rpn12, CG43742, Kul,
CG34436, CG1440, pira, S-Lap3, CG33465, CG32808, CG15253, CG9953, Dcp-1, CtsL3, sphinx1, ste24a, Nepl12, CG31220, Nepl16, frma, CG5282, CG7573, Nepl14, CG32270, kuz, CG44837, S-Lap8, CG32755, ClpP,
CG18636, S1P, Nepl3, CG4998, CG31681, CG30087, CG31199, Nepl4, CG4653, CG3505, scaf, CG6154, CG30283, CG6696, CG6974, S-Lap4, kappaTry, YME1L, CG32260, CG31019, Erasp, Nep6, hiro, CG13318, CG3739,
CG17242, CG11110, CG4572, Sp212, CG5849, Nepl21, CG32483, CG31267, CG42750, S-Lap7, Fur2, Sse, CG13423, CG4259, Swim, S-Lap1, goe, CG43124, Lon, CG5715, CG34295, CG17572, CG42694, CtsF, CG10280,
S-Lap5, Send2, CG11865, CG15255, mas, Nepl15, Meltrin, CG5188, ste24c, CG32833, und, CG45002, CG4271, Nepl8, CG34290, tok, Nepl5, loopin-1, CG9897, CG18493, CG33460, CG5355, CG32376, CG8773, Nep7,
intr, CG31823, CG18223

Genes annotated directly: involved in, IEA; IBA (94):
AdamTS-A, AdamTS-B, Bace, cathD, CG10051, CG10062, CG10073, CG10081, CG10104, CG10588, CG11034, CG11951, CG11961, CG12374, CG13160, CG14227, CG14820, CG14990, CG17134, CG17283, CG17633, CG17684, CG18417, CG18478, CG18557,
CG18563, CG18585, CG2915, CG30043, CG30047, CG30049, CG30082, CG30083, CG30088, CG30287, CG30288, CG30289, CG3097, CG3108, CG3117, CG31198, CG31233, CG31266, CG31343, CG31445, CG31661, CG31827, CG31926, CG31928, CG32379,
CG33012, CG33127, CG33128, CG33160, CG33225, CG33226, CG33458, CG33459, CG34458, CG3502, CG3744, CG40160, CG4017, CG42335, CG4408, CG4477, CG46339, CG4793, CG5390, CG5860, CG5863, CG6508, CG7025, CG7653, CG8539,
CG8560, CG8562, CG8563, CG8564, CG8586, CG8738, CG9416, CG9673, Dredd, grsm, HtrA2, Nrd1, Pgcl, Psa, rngo, SP1029, SPH93, stl, superdeath

Shown not to apply (13):
- CG8945 (uncharacterized protein): involved in, IBA
- CG4467 (uncharacterized protein): involved in, IBA
- mmd (mind-meld): involved in, IBA
- Swim : involved in, ISS
- CG40470 (uncharacterized protein): involved in, IBA
- CG5849 : involved in, IBA
- Ance-4 (Ance-4): involved in, IKR PMID:10913309
- Ance-2 (Ance-2): involved in, IKR PMID:10913309
- CG45002 : involved in, IBA
- Ance-3 : involved in, IKR PMID:10913309
- Ance-5 (Ance-5): involved in, IKR PMID:10913309
- CG11771 (uncharacterized protein): involved in, IKR
- CalpC (Calpain C): involved in, IKR PMID:12646209; NAS PMID:12646209; IBA

Further genes annotated to more specific terms (22):
aph-1, Atg4a, Atg4b, CG33108, CG3328, CG5131, disp, hh, Nct, pen-2, Pisd, por, rasp, rho, rho-4, rho-7, ru, S, Spp, SppL, Sras, stet
